Organism: Homo sapiens
Source: Probes & Drugs

Targets (19):
- PSMA1 (proteasome 20S subunit alpha 1): biochemical pActivity 7.59
- PSMA2 (proteasome 20S subunit alpha 2): biochemical pActivity 7.59
- PSMA3 (proteasome 20S subunit alpha 3): biochemical pActivity 7.59
- PSMA4 (proteasome 20S subunit alpha 4): biochemical pActivity 7.59
- PSMA5 (proteasome 20S subunit alpha 5): biochemical pActivity 7.59
- PSMA6 (proteasome 20S subunit alpha 6): biochemical pActivity 7.59
- PSMA7 (proteasome 20S subunit alpha 7): biochemical pActivity 7.59
- PSMA8 (proteasome 20S subunit alpha 8): biochemical pActivity 7.59
- PSMB1 (proteasome 20S subunit beta 1): biochemical pActivity 7.59
- PSMB10 (proteasome 20S subunit beta 10): biochemical pActivity 7.59
- PSMB11 (proteasome subunit beta 11): biochemical pActivity 7.59
- PSMB2 (proteasome 20S subunit beta 2): biochemical pActivity 7.59
- PSMB3 (proteasome 20S subunit beta 3): biochemical pActivity 7.59
- PSMB4 (proteasome 20S subunit beta 4): biochemical pActivity 7.59
- PSMB5 (proteasome 20S subunit beta 5): biochemical pActivity 7.59
- PSMB6 (proteasome 20S subunit beta 6): biochemical pActivity 7.59
- PSMB7 (proteasome 20S subunit beta 7): biochemical pActivity 7.59
- PSMB8 (proteasome 20S subunit beta 8): biochemical pActivity 7.59
- PSMB9 (proteasome 20S subunit beta 9): biochemical pActivity 7.59

Compound: PD169470
